Organism: Homo sapiens
Source: Human Phenotype Ontology gene annotations
Further genes annotated only to more specific terms: 429

Genes with this phenotype in their diseases (66):
- ITGA8 (integrin subunit alpha 8): Renal agenesis, bilateral (ORPHA:1848, occasional)
- HOXD13 (homeobox D13): VACTERL/VATER association (ORPHA:887, occasional)
- FLRT3 (fibronectin leucine rich transmembrane protein 3): Kallmann syndrome (ORPHA:478, occasional)
- SRY (sex determining region Y): 46,XX ovotesticular difference of sex development (ORPHA:2138, very frequent)
- SPRY4 (sprouty RTK signaling antagonist 4): Kallmann syndrome (ORPHA:478, occasional)
- TBX6 (T-box transcription factor 6): Autosomal dominant spondylocostal dysostosis (ORPHA:1797, occasional); Autosomal recessive spondylocostal dysostosis (ORPHA:2311, occasional)
- USB1 (U6 snRNA biogenesis phosphodiesterase 1): Dyskeratosis congenita (ORPHA:1775, frequent)
- HESX1 (HESX homeobox 1): Kallmann syndrome (ORPHA:478, occasional)
- PRKACA (protein kinase cAMP-activated catalytic subunit alpha): Ellis-Van Creveld syndrome (ORPHA:289, occasional)
- RIPPLY2 (ripply transcriptional repressor 2): Autosomal recessive spondylocostal dysostosis (ORPHA:2311, occasional)
- TACR3 (tachykinin receptor 3): Kallmann syndrome (ORPHA:478, occasional)
- NHP2 (NHP2 ribonucleoprotein): Dyskeratosis congenita (ORPHA:1775, frequent)
- TERT (telomerase reverse transcriptase): Dyskeratosis congenita (ORPHA:1775, frequent)
- MESP2 (mesoderm posterior bHLH transcription factor 2): Autosomal recessive spondylocostal dysostosis (ORPHA:2311, occasional)
- DCC (DCC netrin 1 receptor): Kallmann syndrome (ORPHA:478, occasional)
- TERC (telomerase RNA component): Dyskeratosis congenita (ORPHA:1775, frequent)
- PROKR2 (prokineticin receptor 2): Kallmann syndrome (ORPHA:478, occasional)
- TSC2 (TSC complex subunit 2): Lymphangioleiomyomatosis (ORPHA:538, frequent)
- SEMA3A (semaphorin 3A): Kallmann syndrome (ORPHA:478, occasional)
- TYMS (thymidylate synthetase): Dyskeratosis congenita (ORPHA:1775, frequent)
- CCDC141 (coiled-coil domain containing 141): Kallmann syndrome (ORPHA:478, occasional)
- RTEL1 (regulator of telomere elongation helicase 1): Dyskeratosis congenita (ORPHA:1775, frequent)
- DKC1 (dyskerin pseudouridine synthase 1): Dyskeratosis congenita (ORPHA:1775, frequent)
- EVC2 (EvC ciliary complex subunit 2): Ellis-Van Creveld syndrome (ORPHA:289, occasional)
- IL17RD (interleukin 17 receptor D): Kallmann syndrome (ORPHA:478, occasional)
- FEZF1 (FEZ family zinc finger 1): Kallmann syndrome (ORPHA:478, occasional)
- DYNC2LI1 (dynein cytoplasmic 2 light intermediate chain 1): Ellis-Van Creveld syndrome (ORPHA:289, occasional)
- DHX37 (DEAH-box helicase 37): Testicular regression syndrome (ORPHA:983, very frequent)
- LFNG (LFNG O-fucosylpeptide 3-beta-N-acetylglucosaminyltransferase): Autosomal recessive spondylocostal dysostosis (ORPHA:2311, occasional)
- AR (androgen receptor): Complete androgen insensitivity syndrome (ORPHA:99429, very frequent)
- EMX2 (empty spiracles homeobox 2): Kallmann syndrome (ORPHA:478, occasional)
- WDR11 (WD repeat domain 11): Kallmann syndrome (ORPHA:478, occasional)
- CXCR4 (C-X-C motif chemokine receptor 4): WHIM syndrome 1 (OMIM:193670)
- WNT9B (Wnt family member 9B): Renal agenesis, bilateral (ORPHA:1848, occasional)
- PARN (poly(A)-specific ribonuclease): Dyskeratosis congenita (ORPHA:1775, frequent)
- SOX9 (SRY-box transcription factor 9): 46,XX ovotesticular difference of sex development (ORPHA:2138, very frequent)
- PRKAR1A (protein kinase cAMP-dependent type I regulatory subunit alpha): Carney complex (ORPHA:1359, occasional)
- PDE11A (phosphodiesterase 11A): Carney complex (ORPHA:1359, occasional)
- ANOS1 (anosmin 1): Kallmann syndrome (ORPHA:478, occasional)
- FGF20 (fibroblast growth factor 20): Renal agenesis, bilateral (ORPHA:1848, occasional)
- HES7 (hes family bHLH transcription factor 7): Autosomal recessive spondylocostal dysostosis (ORPHA:2311, occasional)
- GFRA1 (GDNF family receptor alpha 1): Renal agenesis, bilateral (ORPHA:1848, occasional)
- CTC1 (CST telomere replication complex component 1): Dyskeratosis congenita (ORPHA:1775, frequent)
- SEMA3E (semaphorin 3E): CHARGE syndrome (ORPHA:138, frequent)
- PRKACB (protein kinase cAMP-activated catalytic subunit beta): Ellis-Van Creveld syndrome (ORPHA:289, occasional)
- GREB1L (GREB1 like retinoic acid receptor coactivator): Renal agenesis, bilateral (ORPHA:1848, occasional)
- FGF17 (fibroblast growth factor 17): Kallmann syndrome (ORPHA:478, occasional)
- DUSP6 (dual specificity phosphatase 6): Kallmann syndrome (ORPHA:478, occasional)
- NDNF (neuron derived neurotrophic factor): Kallmann syndrome (ORPHA:478, occasional)
- DLL3 (delta like canonical Notch ligand 3): Autosomal recessive spondylocostal dysostosis (ORPHA:2311, occasional)
- RET (ret proto-oncogene): Renal agenesis, bilateral (ORPHA:1848, occasional)
- NPM1 (nucleophosmin 1): Dyskeratosis congenita (ORPHA:1775, frequent)
- FGF8 (fibroblast growth factor 8): Kallmann syndrome (ORPHA:478, occasional)
- NR5A1 (nuclear receptor subfamily 5 group A member 1): 46,XX ovotesticular difference of sex development (ORPHA:2138, very frequent)
- CHD7 (chromodomain helicase DNA binding protein 7): CHARGE syndrome (ORPHA:138, frequent); Kallmann syndrome (ORPHA:478, occasional)
- TINF2 (TERF1 interacting nuclear factor 2): Dyskeratosis congenita (ORPHA:1775, frequent)
- PROK2 (prokineticin 2): Kallmann syndrome (ORPHA:478, occasional)
- TSC1 (TSC complex subunit 1): Lymphangioleiomyomatosis (ORPHA:538, frequent)
- GLI1 (GLI family zinc finger 1): Ellis-Van Creveld syndrome (ORPHA:289, occasional)
- ACD (ACD shelterin complex subunit and telomerase recruitment factor): Dyskeratosis congenita (ORPHA:1775, frequent)
- FGFR1 (fibroblast growth factor receptor 1): Kallmann syndrome (ORPHA:478, occasional)
- WRAP53 (WD repeat containing antisense to TP53): Dyskeratosis congenita (ORPHA:1775, frequent)
- EVC (EvC ciliary complex subunit 1): Ellis-Van Creveld syndrome (ORPHA:289, occasional)
- NOP10 (NOP10 ribonucleoprotein): Dyskeratosis congenita (ORPHA:1775, frequent)
- SOX10 (SRY-box transcription factor 10): Kallmann syndrome (ORPHA:478, occasional)
- HS6ST1 (heparan sulfate 6-O-sulfotransferase 1): Kallmann syndrome (ORPHA:478, occasional)

Phenotype: Abnormal morphology of female internal genitalia
An abnormality of the female internal genitalia.
Identifier: HP:0000008
Synonyms: Abnormality of female internal genitalia
Parent terms: is a Abnormal internal genitalia; is a Abnormality of the female genitalia
Child terms with annotated genes: Abnormality of the uterus (259); Abnormality of the ovary (246); Abnormal vagina morphology (136); Abnormal fallopian tube morphology (28)
